decreased rate of mitotic DNA replication elongation
Schizosaccharomyces pombe, PomBase single-locus phenotype annotations

A cellular process phenotype observed in the vegetative growth phase of the life cycle in which the rate, or speed, of DNA strand elongation involved in mitotic nuclear DNA replication is decreased.

Identifier: FYPO:0003923
Synonyms: decreased rate of DNA strand elongation involved in mitotic DNA replication; decreased rate of DNA strand elongation involved in nuclear cell cycle DNA replication; decreased rate of mitotic DNA replication elongation during vegetative growth; reduced rate of mitotic DNA replication elongation
Parent terms: is a decreased rate of DNA replication; is a abnormal mitotic DNA replication elongation
Child terms with annotated genes: decreased rate of mitotic DNA replication elongation at highly transcribed RNA polymerase II genes (1); increased replication fork pausing (1); decreased rate of mitotic DNA replication elongation during cellular response to DNA damage (1)

Genes whose perturbation gives this phenotype (5):
- cdc45 (DNA replication pre-initiation complex subunit Cdc45): cdc45-3A (amino_acid_mutation, Not assayed or wild type, Other) PMID:34108240; cdc45-3D (amino_acid_mutation, Not assayed or wild type, Other) PMID:34108240
- mrc1 (claspin): mrc1delta (deletion, gel electrophoresis) PMID:21518960
- cdc20 (DNA polymerase epsilon catalytic subunit Cdc20): cdc20-ct1 (amino_acid_mutation, Not assayed or wild type, Flow cytometry data) PMID:22718908; cdc20-P287R (amino_acid_mutation, Not assayed or wild type, Other) PMID:34228709
- pcn1 (DNA polymerase delta processivity factor): pcn1-K164R (amino_acid_mutation, Not assayed or wild type, Other) PMID:28481910
- cds1 (replication checkpoint kinase cds1): cds1delta (deletion, Other) PMID:28806726; cds1delta (deletion, Other) PMID:34108240

Further genes annotated to more specific terms (1):
pfh1
